# nasal septum cartilage hypoplasia

Organism: Mus musculus
Source: Mouse Genome Informatics, Mammalian Phenotype annotations of single-gene genotypes

decrease in the number of normal cells in normal arrangement in the nasal septum cartilage, typically resulting in decreased size

Genes whose perturbation gives this phenotype (1):
- Cdon (cell adhesion associated, oncogene regulated): Cdon<tm1Rsk>/Cdon<tm1Rsk> PMID:12620190; Cdon<tm2Rsk>/Cdon<tm2Rsk> PMID:12620190

Identifier: MP:0030202
Synonyms: hypoplastic nasal septal cartilage; hypoplastic nasal septum cartilage; hypoplastic quadrangular cartilage; nasal septal cartilage hypoplasia
Parent terms: is a abnormal nasal septum cartilage morphology; is a nasal cartilage hypoplasia
